Disease: focal segmental glomerulosclerosis 7
Species: Xenopus laevis
Database: Alliance of Genome Resources disease annotations
Description: A focal segmental glomerulosclerosis that has material basis in an autosomal dominant mutation of the PAX2 gene on chromosome 10q24.31.
Identifier: DOID:0111132
Synonyms: FSGS7
Parent terms: is a autosomal dominant disease; is a focal segmental glomerulosclerosis
Evidence codes: IEA electronic annotation

Associated genes (2):
- pax2.L (paired box 2 L homeolog): implicated via orthology, IEA based on PAX2 (Hsa)
- pax2.S (paired box 2 S homeolog): implicated via orthology, IEA based on PAX2 (Hsa)
